Set: Radial spoke
Organism: Homo sapiens
Source: Enrichr library Jensen COMPARTMENTS
Set type: proteins located in a subcellular compartment
Resource: http://compartments.jensenlab.org/

Genes (60):
- AHSG (alpha 2-HS glycoprotein)
- AKAP1 (A-kinase anchoring protein 1)
- ASPH (aspartate beta-hydroxylase)
- CALM1 (calmodulin 1)
- CALM2 (calmodulin 2)
- CALM3 (calmodulin 3)
- CCDC39 (coiled-coil domain 39 molecular ruler complex subunit)
- CCDC40 (coiled-coil domain 40 molecular ruler complex subunit)
- CCNO (cyclin O)
- CDKN1C (cyclin dependent kinase inhibitor 1C)
- CLCN1 (chloride voltage-gated channel 1)
- CMPK2 (cytidine/uridine monophosphate kinase 2)
- DBT (dihydrolipoamide branched chain transacylase E2)
- DNAAF3 (dynein axonemal assembly factor 3)
- DNAAF4 (dynein axonemal assembly factor 4)
- DNAJB1 (DnaJ heat shock protein family (Hsp40) member B1)
- DNAJB13 (DnaJ heat shock protein family (Hsp40) member B13)
- DPY30 (dpy-30 histone methyltransferase complex regulatory subunit)
- DRC2 (dynein regulatory complex subunit 2)
- DRC7 (dynein regulatory complex subunit 7)
- GBP1 (guanylate binding protein 1)
- GJA8 (gap junction protein alpha 8)
- HSPA4 (heat shock protein family A (Hsp70) member 4)
- HYDIN (HYDIN axonemal central pair apparatus protein)
- IFT25 (intraflagellar transport 25)
- KCNN3 (potassium calcium-activated channel subfamily N member 3)
- KDM5D (lysine demethylase 5D)
- KIF3A (kinesin family member 3A)
- KRT17 (keratin 17)
- LAP3 (leucine aminopeptidase 3)
- MYCBP (MYC binding protein)
- NAT14 (N-acetyltransferase 14 (putative))
- NME5 (NME/NM23 family member 5)
- PACRG (parkin coregulated)
- PCAT4 (prostate cancer associated transcript 4)
- PFN2 (profilin 2)
- PHF12 (PHD finger protein 12)
- PITX2 (paired like homeodomain 2)
- PPP1CC (protein phosphatase 1 catalytic subunit gamma)
- PPP1R7 (protein phosphatase 1 regulatory subunit 7)
- PRKAR2B (protein kinase cAMP-dependent type II regulatory subunit beta)
- PRKN (parkin RBR E3 ubiquitin protein ligase)
- PRMT1 (protein arginine methyltransferase 1)
- PTPA (protein phosphatase 2 phosphatase activator)
- RSPH1 (radial spoke head component 1)
- RSPH3 (radial spoke head 3)
- RSPH4A (radial spoke head component 4A)
- RSPH6A (radial spoke head 6 homolog A)
- RSPH9 (radial spoke head component 9)
- S100A6 (S100 calcium binding protein A6)
- SASS6 (SAS-6 centriolar assembly protein)
- SEMA6A (semaphorin 6A)
- SERPINE2 (serpin family E member 2)
- SPAG16 (sperm associated antigen 16)
- SPAG17 (sperm associated antigen 17)
- SPAG6 (sperm associated antigen 6)
- TCF3 (transcription factor 3)
- TWIST1 (twist family bHLH transcription factor 1)
- VLDLR (very low density lipoprotein receptor)
- VPS25 (vacuolar protein sorting 25 homolog)
